PMC8164853-ACN3-8-1279-s007.xlsx-GMLs Up-miRNAs-down DEGs-Supplementary File 6
Homo sapiens, Enrichr library Rummagene signatures

Study: PMC8164853
Set type: gene sets mined from supplementary tables of open-access papers
Resource: https://rummagene.com/

Labelled up (88):
- GLYR1 (glyoxylate reductase 1 homolog)
- AP1S3 (adaptor related protein complex 1 subunit sigma 3)
- LRIG1 (leucine rich repeats and immunoglobulin like domains 1)
- DUSP16 (dual specificity phosphatase 16)
- SSX4B (SSX family member 4B)
- PERP (p53 apoptosis effector related to PMP22)
- UBXN4 (UBX domain protein 4)
- RAB35 (RAB35, member RAS oncogene family)
- FXYD5 (FXYD domain containing ion transport regulator 5)
- ITGA11 (integrin subunit alpha 11)
- RBM48 (RNA binding motif protein 48)
- EPN1 (epsin 1)
- PCDHGC5 (protocadherin gamma subfamily C, 5)
- SSX9P (SSX family member 9, pseudogene)
- ASAH2 (N-acylsphingosine amidohydrolase 2)
- ZNF451 (zinc finger protein 451)
- SSX5 (SSX family member 5)
- SSX3 (SSX family member 3)
- PMP2 (peripheral myelin protein 2)
- DYNLRB1 (dynein light chain roadblock-type 1)
- BIRC8 (baculoviral IAP repeat containing 8)
- ARID2 (AT-rich interaction domain 2)
- SSX1 (SSX family member 1)
- SEC62 (SEC62 preprotein translocation factor)
- BDP1 (BDP1 general transcription factor IIIB subunit)
- CDC14C (cell division cycle 14C)
- ERC1 (ELKS/RAB6-interacting/CAST family member 1)
- HS6ST1 (heparan sulfate 6-O-sulfotransferase 1)
- SSX2B (SSX family member 2B)
- AXDND1 (axonemal dynein light chain domain containing 1)
- CBX5 (chromobox 5)
- SSX6P (SSX family member 6, pseudogene)
- GPR173 (G protein-coupled receptor 173)
- FUT2 (fucosyltransferase 2 (H blood group))
- PURA (purine rich element binding protein A)
- CEACAM21 (CEA cell adhesion molecule 21)
- DNAJC14 (DnaJ heat shock protein family (Hsp40) member C14)
- GPATCH11 (G-patch domain containing 11)
- USP34 (ubiquitin specific peptidase 34)
- PPP4R3A (protein phosphatase 4 regulatory subunit 3A)
- XIAP (X-linked inhibitor of apoptosis)
- PRR5L (proline rich 5 like)
- SSX4 (SSX family member 4)
- CDC14B (cell division cycle 14B)
- CD300LG (CD300 molecule like family member g)
- RHOB (ras homolog family member B)
- DDAH1 (dimethylarginine dimethylaminohydrolase 1)
- KCTD15 (potassium channel tetramerization domain containing 15)
- PTPRJ (protein tyrosine phosphatase receptor type J)
- NUP43 (nucleoporin 43)
- GALNT7 (polypeptide N-acetylgalactosaminyltransferase 7)
- ATXN2L (ataxin 2 like)
- SSX2 (SSX family member 2)
- CARF (calcium responsive transcription factor)
- TNNT2 (troponin T2, cardiac type)
- RAPGEF1 (Rap guanine nucleotide exchange factor 1)
- MMD2 (monocyte to macrophage differentiation associated 2)
- SSX8P (SSX family member 8, pseudogene)
- STX17 (syntaxin 17)
- DDX19A (DEAD-box helicase 19A)
- GNG7 (G protein subunit gamma 7)
- CYP19A1 (cytochrome P450 family 19 subfamily A member 1)
- FCGR2A (Fc gamma receptor IIa)
- CEP128 (centrosomal protein 128)
- AMN (amnion associated transmembrane protein)
- SNX5 (sorting nexin 5)
- ABCA13 (ATP binding cassette subfamily A member 13)
- PNPLA2 (patatin like domain 2, triacylglycerol lipase)
- SSX7 (SSX family member 7)
- STX2 (syntaxin 2)
- CASP14 (caspase 14)
- IQSEC3 (IQ motif and Sec7 domain ArfGEF 3)
- MBD4 (methyl-CpG binding domain 4, DNA glycosylase)
- GFAP (glial fibrillary acidic protein)
- RBMX (RNA binding motif protein X-linked)
- BPIFB2 (BPI fold containing family B member 2)
- HOXB8 (homeobox B8)
- SPTLC1 (serine palmitoyltransferase long chain base subunit 1)
- FUT2BP (fucosyltransferase 2B, pseudogene)
- PDE7A (phosphodiesterase 7A)
- CALU (calumenin)
- MDM4 (MDM4 regulator of p53)
- CD44 (CD44 molecule (IN blood group))
- STK32B (serine/threonine kinase 32B)
- PAQR3 (progestin and adipoQ receptor family member 3)
- NUCKS1 (nuclear casein kinase and cyclin dependent kinase substrate 1)
- TAOK1 (TAO kinase 1)
- MIDN (midnolin)
